# caveola neck

Organism: Gallus gallus
Source: Gene Ontology annotations
Aspect: cellular component
Evidence codes: IEA electronic annotation

A membrane microdomain that forms a necklace around the bulb (crater) of a caveola. Intramembrane particles are concentrated in this region and cytoskeletal components, including actin, are highly enriched in the area underlying it.

Genes annotated directly (1):
- LRRK2 (leucine rich repeat kinase 2): located in, IEA

Identifier: GO:0099400
Parent terms: is a plasma membrane region; is a membrane microdomain; part of caveola
